Organism: Caenorhabditis elegans
Source: WormEnrichr library GO Biological Process 2018
Set type: genes annotated to a Gene Ontology biological process

Genes (10):
- abl-1 (F-actin binding domain-containing protein;Tyrosine-protein kinase;Tyrosine-protein kinase abl-1)
- cul-1 (Cullin-1)
- fsn-1 (F-box/SPRY domain-containing protein 1)
- ned-8 (Ubiquitin-like protein NEDD8)
- prmt-5 (Protein arginine N-methyltransferase 5)
- rbx-1 (RING-box protein 1)
- rfl-1 (NEDD8-activating enzyme E1 catalytic subunit)
- skr-1 (Skp1-related protein)
- ubc-12 (NEDD8-conjugating enzyme ubc-12)
- ula-1 (NEDD8-activating enzyme E1 regulatory subunit)

Set: regulation of DNA damage response, signal transduction by p53 class mediator (GO:0043516)
